granulocyte migration
Homo sapiens, miEAA, miRPathDB GO Biological process mature

microRNAs (2):
hsa-miR-146a-5p, hsa-miR-199a-5p
